IKZF1 (IKAROS family zinc finger 1) (part 6 of 8)
Homo sapiens, GTRD 20.06

Method: at least one ChIP-seq meta-cluster of the factor in the promoter, -1000 to +100 bp from the transcription start site

Bound genes, continued:
LRP4, LRP4-AS1, LRP5, LRP5L, LRP6, LRPAP1, LRPPRC, LRR1, LRRC1, LRRC14, LRRC14B, LRRC20, LRRC23, LRRC26, LRRC27, LRRC28, LRRC3-DT, LRRC32, LRRC34, LRRC36, LRRC37A11P, LRRC37A17P, LRRC37A3, LRRC37A5P, LRRC37A6P,
LRRC37B, LRRC38, LRRC3B, LRRC40, LRRC42, LRRC43, LRRC45, LRRC46, LRRC47, LRRC49, LRRC4B, LRRC4C, LRRC51, LRRC56, LRRC57, LRRC58, LRRC59, LRRC61, LRRC63, LRRC7-AS1, LRRC70, LRRC71, LRRC74B, LRRC8A, LRRC8B,
LRRC8C, LRRC8C-DT, LRRC8D, LRRC8E, LRRCC1, LRRFIP1, LRRFIP2, LRRIQ1, LRRIQ3, LRRK1, LRRN3, LRRN4, LRRN4CL, LRRTM3, LRSAM1, LRTM1, LRTM2, LRWD1, LSG1, LSM1, LSM10, LSM11, LSM12, LSM14A, LSM14B,
LSM1P2, LSM2, LSM3, LSM4, LSM5, LSM6, LSM7, LSM8, LSMEM1, LSMEM2, LSP1, LSP1P4, LSR, LST1, LTA, LTA4H, LTAP1, LTB, LTB4R, LTB4R2, LTBP1, LTBP2, LTBP3, LTBP4, LTBR,
LTC4S, LTF, LTN1, LTO1, LTV1, LUC7L, LUC7L2, LUC7L3, LUCAT1, LURAP1, LUZP1, LXN, LY6E, LY6G5C, LY6G6F, LY6G6F-LY6G6D, LY6S-AS1, LY75, LY75-CD302, LY86, LY86-AS1, LY9, LY96, LYAR, LYG2,
LYL1, LYLDT1, LYN, LYPD3, LYPD5, LYPD6B, LYPLA1, LYPLA2, LYPLAL1, LYPLAL1-DT, LYRM1, LYRM2, LYRM4, LYRM9, LYSMD1, LYSMD2, LYSMD3, LYSMD4, LYST, LYVE1, LZIC, LZTFL1, LZTR1, LZTS1, LZTS2,
LZTS3, M1AP, M6PR, MACC1, MACF1, MACIR, MACO1, MACROD1, MACROD2, MACROH2A1, MAD1L1, MAD2L1, MAD2L1BP, MAD2L2, MADCAM1, MADD, MADD-AS1, MAEL, MAF, MAF1, MAFA, MAFF, MAFG, MAFK, MAFTRR,
MAG, MAGEC1, MAGEC2, MAGED1, MAGED2, MAGEF1, MAGEH1, MAGI1, MAGI3, MAGIX, MAGOH, MAGOH-DT, MAGOHB, MAHAC, MAIP1, MAJIN, MAK, MAK16, MAL2, MALAT1, MALSU1, MALT1, MALT1-AS1, MAMDC2-AS1, MAML1,
MAML2, MAML3, MAMLD1, MAMSTR, MAN1A1, MAN1A2, MAN1B1, MAN1B1-DT, MAN1C1, MAN2A1, MAN2A2, MAN2B1, MAN2B2, MAN2C1, MANBA, MANBAL, MANCR, MANEA, MANEA-DT, MANEAL, MANF, MANSC1, MANSC4, MAOA, MAP1A,
MAP1LC3B, MAP1LC3B2, MAP1LC3C, MAP2, MAP2K1, MAP2K2, MAP2K3, MAP2K4, MAP2K5, MAP2K5-DT, MAP2K6, MAP2K7, MAP3K1, MAP3K10, MAP3K11, MAP3K12, MAP3K13, MAP3K19, MAP3K2, MAP3K2-DT, MAP3K20, MAP3K21, MAP3K3, MAP3K4, MAP3K4-AS1,
MAP3K5, MAP3K6, MAP3K7, MAP3K7CL, MAP3K8, MAP3K9, MAP3K9-DT, MAP4, MAP4K1, MAP4K2, MAP4K3, MAP4K3-DT, MAP4K4, MAP4K5, MAP7, MAP7D1, MAP7D3, MAP9, MAPDA, MAPK1, MAPK10, MAPK12, MAPK13, MAPK14, MAPK1IP1L,
MAPK4, MAPK6, MAPK6-DT, MAPK7, MAPK8, MAPK8IP1, MAPK8IP3, MAPK9, MAPK9-DT, MAPKAP1, MAPKAPK2, MAPKAPK3, MAPKAPK5, MAPKAPK5-AS1, MAPKBP1, MAPRE2, MAPT, MARCHF1, MARCHF10, MARCHF10-AS1, MARCHF2, MARCHF3, MARCHF4, MARCHF5, MARCHF6,
MARCHF6-DT, MARCHF7, MARCHF8, MARCHF9, MARCKS, MARCO, MARF1, MARK2, MARK2P19, MARK2P4, MARK2P5, MARK4, MARS1, MARVELD1, MARVELD2, MARVELD3, MASCRNA, MASP1, MAST1, MAST2, MAST3, MAST4, MASTL, MAT2A, MAT2B,
MATCAP1, MATCAP2, MATK, MATN1, MATN1-AS1, MATN2, MATN4, MATR3, MAU2, MAVS, MAX, MAX-AS1, MAZ, MBD1, MBD2, MBD3, MBD3L1, MBD4, MBD5, MBD6, MBIP, MBLAC1, MBLAC2, MBNL1, MBNL2,
MBOAT1, MBOAT2, MBOAT7, MBP, MBTD1, MBTPS1, MBTPS2, MC1R, MC4R, MC5R, MCAM, MCAT, MCC, MCCC1, MCCC2, MCEE, MCEMP1, MCF2L, MCF2L2, MCF2L2P1, MCFD2, MCIDAS, MCL1, MCM10, MCM3,
MCM3AP, MCM4, MCM5, MCM6, MCM7, MCM8, MCM8-AS1, MCM9, MCMBP, MCOLN1, MCOLN2, MCOLN3, MCPH1, MCPH1-DT, MCRIP2, MCRS1, MCTP1, MCTP2, MCTS1, MCTS2, MCU, MCUB, MCUR1, MDC1, MDFI,
MDFIC, MDGA1, MDH1, MDH2, MDK, MDM2, MDM4, MDN1, MDP1, MDS2, ME1, ME2, ME3, MEA1, MEAF6, MEAK7, MECOM, MECP2, MECR, MED1, MED10, MED11, MED12L, MED13, MED13L,
MED14, MED15, MED16, MED17, MED18, MED20, MED21, MED22, MED23, MED24, MED25, MED26, MED27, MED28, MED28-DT, MED29, MED30, MED31, MED4, MED6, MED7, MED8, MED9, MEF2A, MEF2C,
MEF2C-AS1, MEF2D, MEFV, MEGF11, MEGF8, MEI1, MEIG1, MEIOB, MEIS1, MEIS2, MELK, MELTF, MELTF-AS1, MEMO1, MEMO1P4, MEN1, MEOX1, MEPCE, MERTK, MESD, MESP2, MEST, MET, METAP1, METAP1D,
METAP2, Metazoa_SRP, METRN, METTL1, METTL13, METTL14, METTL14-DT, METTL15, METTL16, METTL17, METTL18, METTL21A, METTL22, METTL23, METTL25, METTL25B, METTL26, METTL2A, METTL2B, METTL3, METTL8, METTL9, MEX3A, MEX3B, MEX3C,
MFAP1, MFAP3, MFAP4, MFF, MFF-DT, MFGE8, MFHAS1, MFN1, MFN2, MFNG, MFRP, MFSD1, MFSD11, MFSD6, MFSD8, MGA, MGAT1, MGAT2, MGAT3, MGAT4A, MGAT4B, MGAT5, MGAT5B, MGC12916, MGC16275,
MGLL, MGME1, MGP, MGRN1, MGST1, MGST2, MGST3, MIA, MIA2, MIA3, MIAT, MIATNB, MIB1, MIB2, MICA, MICA-AS1, MICAL1, MICAL2, MICAL3, MICALL1, MICALL2, MICB, MICOS10, MICOS10-DT, MICOS13,
MICU1, MICU2, MID1, MID1IP1, MIDEAS, MIDEAS-AS1, MIDN, MIEF1, MIEN1, MIER1, MIER2, MIER3, MIF, MIF4GD, MIF4GD-DT, MIGA1, MIGA2, MIIP, MILIP, MILR1, MINCR, MINDY1, MINDY2, MINDY2-DT, MINDY3,
MINK1, MINPP1, MIOS, MIOX, MIP, MIPEP, MIPEPP3, MIPOL1, MIR100HG, MIR106B, MIR1197, MIR1205, MIR1207, MIR1208, MIR1245B, MIR1260A, MIR1260B, MIR1262, MIR1273C, MIR128-1, MIR1282, MIR1284, MIR1289-1, MIR1302-3, MIR130A,
MIR130AHG, MIR1322, MIR133A1HG, MIR140, MIR142HG, MIR146B, MIR1470, MIR148A, MIR148B, MIR150, MIR153-1, MIR1538, MIR155HG, MIR15B, MIR16-2, MIR17HG, MIR182, MIR183, MIR185, MIR188, MIR190B, MIR191, MIR1915, MIR1915HG, MIR193B,
MIR193BHG, MIR194-2HG, MIR196A1, MIR196A2, MIR199B, MIR2052HG, MIR205HG, MIR210, MIR210HG, MIR2113HG, MIR2114, MIR219A1, MIR219A2HG, MIR223HG, MIR2276, MIR22HG, MIR23A, MIR25, MIR27A, MIR3138, MIR3142HG, MIR3150BHG, MIR3154, MIR3155A, MIR3163,
MIR3165, MIR3167, MIR3178, MIR3180-4, MIR3180-5, MIR3181, MIR3186, MIR3188, MIR3189, MIR3190, MIR3193, MIR3196, MIR3199-2, MIR3202-1, MIR3202-2, MIR320A, MIR323A, MIR329-1, MIR329-2, MIR339, MIR340, MIR345, MIR34AHG, MIR3613, MIR3617,
MIR3621, MIR3646, MIR3649, MIR3651, MIR3659HG, MIR365A, MIR365BHG, MIR3661, MIR3662, MIR3665, MIR3667HG, MIR3675, MIR3680-1, MIR3681HG, MIR3686, MIR378D2HG, MIR378F, MIR378H, MIR3912, MIR3925, MIR3928, MIR3934, MIR3939, MIR3945, MIR3945HG,
MIR425, MIR4257, MIR4258, MIR4262, MIR4266, MIR4270, MIR4277, MIR4278, MIR4287, MIR4289, MIR4290, MIR4291, MIR4293, MIR4309, MIR4330, MIR4421, MIR4422HG, MIR4425, MIR4432HG, MIR4435-2HG, MIR4437, MIR4449, MIR4453HG, MIR4458HG, MIR4462,
MIR4466, MIR4470, MIR4471, MIR4477A, MIR4482, MIR4487, MIR4490, MIR4492, MIR4493, MIR4494, MIR449C, MIR4500HG, MIR4502, MIR4505, MIR4512, MIR4513, MIR4515, MIR4518, MIR4519, MIR4520-2, MIR4521, MIR4522, MIR4525, MIR4526, MIR4530,
MIR4531, MIR4533, MIR4536-1, MIR4636, MIR4637, MIR4638, MIR4645, MIR4650-1, MIR4650-2, MIR4654, MIR4655, MIR4659B, MIR4665, MIR4672, MIR4674, MIR4697HG, MIR4706, MIR4710, MIR4713HG, MIR4715, MIR4725, MIR4726, MIR4727, MIR4729, MIR4733,
MIR4733HG, MIR4734, MIR4736, MIR4740, MIR4752, MIR4754, MIR4757, MIR4767, MIR4783, MIR4795, MIR486-2, MIR4999, MIR5003, MIR5008, MIR5087, MIR5089, MIR5091, MIR5093, MIR5188, MIR5194, MIR5195, MIR532, MIR548AC, MIR548AJ1, MIR548AL,
MIR548AU, MIR548AW, MIR548H2, MIR548U, MIR550A1, MIR550A2, MIR550A3, MIR5571, MIR5588, MIR567, MIR5680, MIR5694, MIR5696, MIR5698, MIR5700, MIR5708, MIR574, MIR5787, MIR583HG, MIR584, MIR585, MIR587, MIR589, MIR595, MIR599,
MIR6068, MIR607, MIR6079, MIR6080, MIR6083, MIR6089, MIR6090, MIR6127, MIR6131, MIR616, MIR6165, MIR620, MIR634, MIR638, MIR6500, MIR6508, MIR6509, MIR659, MIR6731, MIR6737, MIR6747, MIR6775, MIR6780A, MIR6781, MIR6790,
MIR6813, MIR6815, MIR6821, MIR6833, MIR6853, MIR6860, MIR6871, MIR6881, MIR6888, MIR6891, MIR6892, MIR7-2, MIR7-3, MIR7-3HG, MIR7153, MIR7155, MIR758, MIR759, MIR760, MIR762HG, MIR766, MIR7845, MIR7849, MIR7852, MIR7974,
MIR7977, MIR8055, MIR8061, MIR8064, MIR8078, MIR8089, MIR875, MIR885, MIR9-1HG, MIR9-3HG, MIR93, MIR933, MIR96, MIR99AHG, MIRLET7A1, MIRLET7A1HG, MIRLET7F1, MIRLET7I, MIRLET7IHG, MIS12, MIS18A, MIS18BP1, MISFA, MISO1, MISP,
MISP3, MITD1, MITF, MIX23, MKI67, MKKS, MKLN1, MKLN1-AS, MKNK1, MKNK2, MKRN1, MKRN2, MKRN3, MKS1, MKX, MLC1, MLEC, MLF2, MLH1, MLH3, MLKL, MLLT1, MLLT10, MLLT10P2, MLLT11,
MLLT3, MLLT6, MLNR, MLPH, MLST8, MLXIP, MLXIPL, MLYCD, MMAB, MMACHC, MMADHC, MME, MMEL1, MMGT1, MMP10, MMP11, MMP13, MMP14, MMP15, MMP17, MMP19, MMP20, MMP23B, MMP24, MMP25,
MMP9, MMRN1, MMRN2, MMS19, MMS22L, MMUT, MN1, MNAT1, MND1, MNDA, MNS1, MNT, MNX1, MOB1A, MOB1B, MOB3A, MOB3B, MOB3C, MOB4, MOCOS, MOCS1, MOCS2, MOCS2-DT, MOCS3, MOG,
MOGAT2, MOGAT3, MOGS, MOK, MON1A, MON1B, MON2, MORC2, MORC2-AS1, MORC3, MORC4, MORF4L1, MORF4L2, MORN1, MORN2, MORN5, MOSPD1, MOSPD2, MOSPD3, MOV10, MOV10L1, MPC1, MPC2, MPDU1, MPDU1-AS1,
MPEG1, MPG, MPHOSPH10, MPHOSPH6, MPHOSPH8, MPHOSPH9, MPI, MPIG6B, MPLKIP, MPND, MPO, MPP1, MPP2, MPP7, MPPE1, MPPED2, MPRIP, MPST, MPV17, MPV17L2, MPZ, MPZL1, MPZL2, MPZL3, MR1,
MRAP2, MRAS, MRC2, MRE11, MREG, MRFAP1, MRFAP1L2, MRGBP, MRGPRF, MRGPRX2, MRGPRX9P, MRI1, MRM1, MRM2, MRM3, MRNIP, MRNIP-DT, MRO, MROCKI, MROH1, MROH2A, MROH6, MROH7, MROH7-TTC4, MROH8,
MRPL1, MRPL10, MRPL11, MRPL12, MRPL13, MRPL14, MRPL15, MRPL16, MRPL17, MRPL18, MRPL19, MRPL2, MRPL20, MRPL20-AS1, MRPL21, MRPL22, MRPL24, MRPL27, MRPL28, MRPL3, MRPL30, MRPL32, MRPL33, MRPL34, MRPL35,
MRPL36, MRPL37, MRPL38, MRPL39, MRPL4, MRPL40, MRPL41, MRPL42P6, MRPL44, MRPL45, MRPL46, MRPL47, MRPL48, MRPL49, MRPL50, MRPL51, MRPL52, MRPL53, MRPL54, MRPL55, MRPL58, MRPL9, MRPS10, MRPS11, MRPS12,
MRPS14, MRPS15, MRPS15P1, MRPS16, MRPS17, MRPS18A, MRPS18B, MRPS18C, MRPS2, MRPS21, MRPS22, MRPS23, MRPS24, MRPS25, MRPS26, MRPS27, MRPS28, MRPS30, MRPS30-DT, MRPS31, MRPS31P1, MRPS31P5, MRPS33, MRPS34, MRPS35,
MRPS7, MRPS9, MRPS9-AS1, MRPS9-AS2, MRRF, MRS2, MRTFA, MRTFB, MRTO4, MS4A1, MS4A14, MS4A15, MS4A3, MS4A6A, MS4A6E, MS4A7, MSANTD1, MSANTD2, MSANTD2-AS1, MSANTD3, MSANTD4, MSC, MSC-AS1, MSGN1, MSH2,
MSH2-OT1, MSH3, MSH4, MSH5, MSH5-SAPCD1, MSH6, MSI1, MSI2, MSL1, MSL2, MSL3, MSLNL, MSMO1, MSMP, MSR1, MSRA, MSRB1, MSRB2, MSRB3, MST1, MST1L, MST1R, MSTO1, MSX1, MT-ATP6,
MT-ATP8, MT-CO1, MT-CO2, MT-CYB, MT-ND1, MT-ND2, MT-ND3, MT-ND4, MT-ND4L, MT-RNR1, MT-TA, MT-TC, MT-TD, MT-TF, MT-TG, MT-TI, MT-TK, MT-TL1, MT-TM, MT-TN, MT-TP, MT-TQ, MT-TR, MT-TS1, MT-TW,
MT-TY, MT1F, MT1IP, MT1X, MT2A, MTA1, MTA2, MTA3, MTAP, MTARC2, MTBP, MTCH1, MTCH2, MTCL1, MTCL2, MTCO1P20, MTCO2P20, MTCO2P32, MTCO3P12, MTCO3P2, MTCO3P47, MTCP1, MTDH, MTERF1, MTERF2,
MTERF3, MTERF4, MTF1, MTF2, MTFMT, MTFP1, MTFR1L, MTFR2, MTG1, MTG2, MTHFD1, MTHFD1L, MTHFD2, MTHFD2L, MTHFR, MTHFS, MTHFSD, MTIF2, MTIF3, MTLN, MTM1, MTMR10, MTMR11, MTMR12, MTMR14,
MTMR2, MTMR3, MTMR4, MTMR8, MTMR9, MTMR9LP, MTNAP1, MTNAP1P1, MTO1, MTOR, MTPAP, MTPN, MTR, MTRES1, MTRES1P1, MTREX, MTRF1, MTRF1L, MTRFR, MTRR, MTSS1, MTTP, MTUS1, MTUS2, MTX1,
MTX2, MUC1, MUC12, MUC12-AS1, MUC13, MUC15, MUC19, MUC20, MUC21, MUC3A, MUL1, MUS81, MUTYH, MVB12A, MVB12B, MVD, MVK, MVP, MX1, MX2, MXD1, MXD3, MXD4, MXI1, MXRA7,
MYADM, MYADML2, MYB, MYBBP1A, MYBL1, MYBPC1, MYBPC2, MYBPH, MYBPHL, MYC, MYCBP, MYCBP2, MYCBP2-AS1, MYCL, MYCNOS, MYD88, MYDGF, MYEOV, MYG1, MYH10, MYH11, MYH14, MYH9, MYH9-DT, MYL11,
MYL12-AS1, MYL12A, MYL12B, MYL3, MYL4, MYL5, MYL6, MYL6B, MYL6B-AS1, MYL7, MYLIP, MYLK, MYLK3, MYMK, MYMX, MYNN, MYO10, MYO15A, MYO15B, MYO16, MYO18A, MYO18B, MYO19, MYO1A, MYO1B,
MYO1B-AS1, MYO1C, MYO1D, MYO1E, MYO1F, MYO1G, MYO3B, MYO3B-AS1, MYO5A, MYO5B, MYO5C, MYO6, MYO7A, MYO7B, MYO9A, MYO9B, MYOF, MYOM1, MYOM2, MYOM3, MYORG, MYOZ3, MYPOP, MYSM1, MYT1L,
MZB1, MZF1, MZT2A, MZT2B, N4BP1, N4BP2, N4BP2L1, N4BP2L2, N4BP3, NAA10, NAA11, NAA15, NAA16, NAA20, NAA25, NAA35, NAA38, NAA40, NAA50, NAA50P2, NAA60, NAA80, NAALADL1, NAALADL2, NAB1,
NAB2, NABP1, NABP2, NACA, NACA3P, NACA4P, NACAP5, NACC2, NADK, NADK2, NADSYN1, NAE1, NAF1, NAGA, NAGK, NAGLU, NAGPA, NAIF1, NALT1, NAMPT, NAMPT-AS1, NANOS1, NANOS3, NANP, NANS,
NAP1L1, NAP1L4, NAP1L5, NAPA, NAPB, NAPEPLD, NAPG, NAPRT, NAPSA, NAPSB, NARF, NARF-AS2, NARS1, NARS2, NASP, NAT1, NAT10, NAT14, NATD1, NAV1, NAV2, NAV2-AS5, NAV3, NAXD, NAXE,
NBAS, NBDY, NBEA, NBEAL1, NBEAL2, NBN, NBPF1, NBPF11, NBPF12, NBPF15, NBPF19, NBPF25P, NBPF26, NBPF3, NBPF9, NBR1, NBR2, NCALD, NCAM1, NCAM1-AS2, NCAPD2, NCAPD2P1, NCAPD3, NCAPG, NCAPG2,
NCAPH, NCAPH2, NCBP1, NCBP2, NCBP2-AS1, NCBP2AS2, NCBP3, NCDN, NCEH1, NCF2, NCF4, NCK1, NCK1-DT, NCK2, NCKAP1, NCKAP1L, NCKAP5L, NCKIPSD, NCLN, NCMAP, NCOA1, NCOA2, NCOA3, NCOA4, NCOA5,
NCOA6, NCOA7, NCOA7-AS1, NCOR1, NCOR2, NCR1, NCR3, NCR3LG1, NCS1, NCSTN, NDC1, NDE1, NDEL1, NDFIP1, NDFIP2, NDFIP2-AS1, NDNF, NDRG1, NDRG2, NDRG3, NDRG4, NDST1, NDST2, NDUFA1, NDUFA10,
NDUFA11, NDUFA12, NDUFA13, NDUFA2, NDUFA3, NDUFA5, NDUFA5P3, NDUFA6, NDUFA6-DT, NDUFA7, NDUFA8, NDUFA8P1, NDUFA9, NDUFAB1, NDUFAF1, NDUFAF2, NDUFAF3, NDUFAF4, NDUFAF5, NDUFAF6, NDUFAF7, NDUFAF8, NDUFB1, NDUFB10, NDUFB11,
NDUFB2, NDUFB2-AS1, NDUFB3, NDUFB4, NDUFB5, NDUFB7, NDUFB8, NDUFB9, NDUFC1, NDUFC2, NDUFC2-KCTD14, NDUFS1, NDUFS2, NDUFS3, NDUFS4, NDUFS5, NDUFS7, NDUFS8, NDUFV1, NDUFV1-DT, NDUFV2, NDUFV2-AS1, NDUFV3, NEAT1, NEB,
NECAB2, NECAB3, NECAP1, NECAP2, NECTIN1, NECTIN1-AS1, NECTIN2, NECTIN3, NEDD1, NEDD4, NEDD4L, NEDD8, NEDD8-MDP1, NEDD9, NEIL1, NEIL2, NEK1, NEK10, NEK11, NEK2, NEK2-DT, NEK4, NEK5, NEK6, NEK7,
NEK8, NEK9, NELFA, NELFB, NELFCD, NELFE, NELL1, NEMF, NEMP1, NEMP2, NENF, NEO1, NEPRO-AS1, NES, NET1, NETO1, NETO2, NEU1, NEU4, NEURL1-AS1, NEURL1B, NEURL2, NEURL3, NEURL4, NEUROG2,
NEUROG3, NEXMIF, NEXN, NF1, NF2, NFASC, NFAT5, NFATC1, NFATC2, NFATC2IP, NFATC3, NFATC4, NFE2, NFE2L1, NFE2L1-DT, NFE2L2, NFE2L3, NFE4, NFIA, NFIA-AS1, NFIB, NFIC, NFIL3, NFIX, NFKB1,
NFKB2, NFKBIA, NFKBIB, NFKBID, NFKBIE, NFKBIL1, NFKBIZ, NFRKB, NFS1, NFU1, NFX1, NFXL1, NFYA, NFYB, NFYC, NGEF, NGFR, NGLY1, NGRN, NHEJ1, NHERF1, NHERF2, NHLRC2, NHLRC3, NHLRC4,
NHP2, NHS, NHSL1, NHSL2, NHSL3, NIBAN1, NIBAN2, NIBAN3, NICN1, NICOL1, NID1, NID2, NIF3L1, NIFK, NIFK-AS1, NIM1K, NIN, NINJ1, NINJ2, NINJ2-AS1, NINL, NIP7, NIPA1, NIPA2, NIPAL1,
NIPAL2, NIPAL3, NIPBL, NIPSNAP2, NIPSNAP3A, NIPSNAP3B, NIT1, NIT2, NKAIN1, NKAIN3, NKAIN4, NKAP, NKAPD1, NKAPP1, NKD1, NKD2, NKG7, NKILA, NKIRAS1, NKIRAS2, NKRF, NKTR, NKX1-2, NKX2-3, NKX3-1,
NKX3-2, NKX6-3, NLE1, NLGN1, NLGN2, NLGN4X, NLK, NLN, NLRC3, NLRC5, NLRP1, NLRP10, NLRP12, NLRP14, NLRP2, NLRP3, NLRP5, NLRP7, NLRX1, NMB, NMBR, NMD3, NME1, NME1-NME2, NME2,
NME4, NME6, NME7, NME8, NMI, NMNAT1, NMNAT2, NMRAL1, NMRAL2P, NMRK1, NMT1, NMT2, NMU, NMUR1, NNMT, NNT, NOA1, NOAZFP, NOB1, NOC2L, NOC3L, NOCT, NOD1, NOD2, NODAL,
NOG, NOL10, NOL11, NOL12, NOL3, NOL4, NOL4L, NOL6, NOL7, NOL8, NOL9, NOLC1, NOM1, NOMO3, NONO, NOP10, NOP14, NOP16, NOP2, NOP53, NOP53-AS1, NOP56, NOP58, NOPCHAP1, NORAD,
NOS1AP, NOS3, NOSIP, NOSTRIN, NOTCH1, NOTCH2, NOTCH2NLA, NOTCH3, NOTCH4, NOTUM, NOX1, NOX3, NOXA1, NOXO1, NPAS1, NPAS3, NPAT, NPC1, NPC2, NPDC1, NPEPPS, NPEPPSP1, NPHP1, NPHP3, NPHP3-ACAD11,
NPHP3-AS1, NPHP4, NPHS1, NPIPB2, NPL, NPLOC4, NPM1, NPM1P23, NPM1P39, NPM1P40, NPM2, NPM3, NPNT, NPPA, NPPC, NPR1, NPRL2, NPRL3, NPTN, NPTX1, NPW, NPY, NPY1R, NQO1, NQO1-AS1,
NQO1-DT, NQO2, NQO2-AS1, NR1D1, NR1D2, NR1H2, NR1H3, NR1I2, NR2C1, NR2C2, NR2C2AP, NR2F1, NR2F1-AS1, NR2F2, NR2F6, NR3C1, NR3C2, NR4A1, NR4A2, NR4A3, NR5A1, NR6A1, NRAP, NRAV, NRBP1,
NRBP2, NRCAM, NRDC, NRDE2, NREP, NRF1, NRG1, NRG2, NRG4, NRIP1, NRL, NRM, NRN1, NRP1, NRP2, NRROS, NRSN2, NRSN2-AS1, NRTN, NRXN2, NRXN3, NSA2, NSD2, NSD3, NSFL1C,
NSG1, NSG2, NSL1, NSMAF, NSMCE1, NSMCE1-DT, NSMCE2, NSMCE3, NSMCE4A, NSMF, NSRP1, NSUN2, NSUN3, NSUN4, NSUN5, NSUN6, NSUN7, NT5C, NT5C2, NT5C3A, NT5DC1, NT5DC2, NT5DC3, NT5DC4, NT5E,
NT5M, NTAN1, NTAQ1, NTF4, NTHL1, NTMT1, NTN1, NTN3, NTN4, NTNG1, NTNG2, NTPCR, NTRK1, NTRK2, NTSR1, NUAK1, NUAK2, NUB1, NUBP1, NUBP2, NUBPL, NUCB1, NUCB1-AS1, NUCB2, NUCKS1,
NUCLEOLIN, NUDC, NUDCD1, NUDCD2, NUDCD3, NUDT1, NUDT12, NUDT13, NUDT14, NUDT15, NUDT16-DT, NUDT16L1, NUDT17, NUDT18, NUDT19, NUDT19P4, NUDT2, NUDT21, NUDT22, NUDT3, NUDT4, NUDT5, NUDT6, NUDT7, NUDT8,
NUDT9, NUF2, NUFIP1, NUFIP2, NUGGC, NUMA1, NUMBL, NUP107, NUP133, NUP153, NUP155, NUP160, NUP188, NUP205, NUP210, NUP210L, NUP214, NUP35, NUP37, NUP42, NUP43, NUP50, NUP50-DT, NUP54, NUP62,
NUP62CL, NUP85, NUP88, NUP93, NUP93-DT, NUP98, NUPR1, NUS1, NUSAP1, NUTF2, NUTM1, NUTM2A-AS1, NUTM2B-AS1, NVL, NXF1, NXN, NXNL2, NXPE3, NXPH3, NXPH4, NXT1, NXT2, NYAP1, NYNRIN, OAF,
OARD1, OAS1, OAS2, OAS3, OASL, OASL2P, OAT, OAZ1, OAZ2, OAZ3, OBI1, OBSL1, OCA2, OCEL1, OCIAD1, OCIAD2, OCRL, OCSTAMP, ODAD1, ODAD2, ODAD3, ODAD4, ODAPH, ODC1, ODF2,
ODF2L, ODR4, OFD1, OGA, OGDH, OGFOD1, OGFOD2, OGFOD3, OGFR, OGFR-AS1, OGFRL1, OGG1, OGT, OIP5, OIP5-AS1, OLA1, OLAH, OLFM1, OLFM2, OLFM3, OLFML2A, OLFML2B, OLMALINC, OMA1, ONECUT1,
ONECUT3, OOEPP2, OPA1, OPCML, OPHN1, OPLAH, OPN3, OPN4, OPRL1, OPTC, OPTN, OR10S1, OR10V1, OR1F2P, OR1N2, OR2H4P, OR4A43P, OR4A7P, OR4C3, OR4D10, OR4D8P, OR51B4, OR51E1, OR52A4P, OR52K1,
OR52Z1, OR5A2, OR5AW1P, OR5AZ1P, OR7A5, OR7E14P, OR7E47P, OR8A2P, OR8G2P, ORAI1, ORAI2, ORAI3, ORC1, ORC2, ORC3, ORC4, ORC5, ORC6, ORMDL1, ORMDL2, ORMDL3, OS9, OSBP, OSBP2, OSBPL10,
OSBPL10-AS1, OSBPL11, OSBPL1A, OSBPL3, OSBPL5, OSBPL6, OSBPL7, OSBPL8, OSBPL9, OSCAR, OSCP1, OSER1, OSER1-DT, OSGEP, OSGEPL1, OSGEPL1-AS1, OSGIN1, OSGIN2, OSM, OSMR, OST4, OSTC, OSTCP2, OSTF1, OSTM1,
OSTM1-AS1, OSTN-AS1, OTOA, OTOP2, OTUB1, OTUD1, OTUD3, OTUD4, OTUD5, OTUD6B, OTUD6B-AS1, OTUD7A, OTUD7B, OTULIN, OTULIN-DT, OTULINL, OTX1, OVOL1, OVOL1-AS1, OXA1L, OXA1L-DT, OXCT1, OXLD1, OXNAD1, OXR1,
OXSM, OXSR1, P2RX1, P2RX4, P2RX5, P2RX5-TAX1BP3, P2RX6, P2RX7, P2RY1, P2RY10, P2RY11, P2RY12, P2RY14, P2RY2, P2RY6, P2RY8, P3H1, P3H3, P3H4, P4HA1, P4HA2, P4HB, P4HTM, PA2G4, PAAF1,
PABIR1, PABIR2, PABIR3, PABPC1, PABPC1L, PABPC4, PABPC4L, PABPN1, PACC1, PACRG, PACRG-AS3, PACRGL, PACS1, PACS2, PACSIN1, PACSIN2, PACSIN3, PADI1, PADI2, PADI4, PAEPP1, PAF1, PAFAH1B1, PAFAH1B2, PAFAH1B2P2,
PAFAH1B3, PAFAH2, PAG1, PAGR1, PAH, PAICS, PAIP1, PAIP2, PAIP2B, PAK1, PAK1IP1, PAK2, PAK4, PALB2, PALD1, PALLD, PALM, PALM2, PALM2AKAP2-AS1, PALM3, PALMD, PALS1, PALS2, PAM, PAM16,
PAN2, PANK1, PANK1-AS1, PANK2, PANK4, PANO1, PANX1, PAOX, PAPOLA, PAPPA, PAPSS1, PAPSS2, PAQR4, PAQR7, PAQR8, PARAIL, PARD3, PARD3B, PARD6A, PARG, PARGP1, PARK7, PARL, PARN, PARP1,
PARP10, PARP11, PARP12, PARP14, PARP15, PARP16, PARP2, PARP3, PARP4, PARP6, PARP8, PARP9, PARPBP, PARVB, PARVG, PASK, PATJ, PATL1, PATL1-DT, PATL2, PATZ1, PAWR, PAWRP1, PAX2, PAX5,
PAX6, PAX8-AS1, PAX9, PAXBP1, PAXBP1-AS1, PAXIP1, PAXIP1-DT, PBDC1, PBK, PBLD, PBRM1, PBX1, PBX1-AS1, PBX2, PBX3, PBX4, PBXIP1, PC, PCAT19, PCAT5, PCAT7, PCBD2, PCBP1-AS1, PCBP2, PCBP2-OT1,
PCBP3, PCBP4, PCCA, PCCB, PCDH1, PCDH15, PCDH18, PCDH7, PCDH9, PCDHA4, PCDHB10, PCDHB13, PCDHB18P, PCDHB2, PCDHB7, PCDHGA11, PCDHGA12, PCDHGB1, PCDHGB2, PCDHGB3, PCDHGB7, PCDHGC3, PCED1A, PCED1B, PCED1B-AS1,
PCF11, PCGF1, PCGF2, PCGF3, PCGF3-AS1, PCGF5, PCGF6, PCID2, PCIF1, PCK1, PCK2, PCLAF, PCM1, PCMTD1, PCMTD2, PCNA, PCNP, PCNX2, PCNX3, PCNX4, PCNX4-DT, PCOLCE, PCOLCE-AS1, PCP4, PCSK1,
PCSK2, PCSK5, PCSK6, PCSK6-AS1, PCSK7, PCSK9, PCTP, PCYOX1, PCYOX1L, PCYT1A, PCYT2, PDAP1, PDCD1, PDCD10, PDCD11, PDCD1LG2, PDCD2, PDCD2L, PDCD4, PDCD6, PDCD6IP, PDCD6IPP2, PDCL, PDCL3, PDE11A,
PDE1A, PDE1B, PDE2A, PDE2A-AS1, PDE3B, PDE4A, PDE4B, PDE4C, PDE4D, PDE4D-AS1, PDE4DIP, PDE4DIPP6, PDE6B, PDE6D, PDE6G, PDE7A, PDE7B-AS1, PDE8A, PDE9A, PDF, PDGFA, PDGFA-DT, PDGFB, PDGFC, PDGFRA,
PDGFRB, PDHA1, PDHX, PDIA2, PDIA3, PDIA4, PDIA5, PDIA6, PDIK1L, PDK1, PDK2, PDK3, PDLIM1, PDLIM2, PDLIM4, PDLIM5, PDLIM7, PDP1, PDP2, PDPK1, PDPR, PDPR2P, PDRG1, PDS5A, PDS5B,
PDSS1, PDSS2, PDXDC1, PDXDC2P, PDXDC2P-NPIPB14P, PDXK, PDXP, PDZD11, PDZD2, PDZD7, PDZD8, PDZD9, PDZK1, PDZK1IP1, PDZRN3, PEA15, PEAK1, PEAK3, PEAR1, PEBP1, PEBP4, PEBP4-AS1, PECAM1, PECR, PEDS1,
PEDS1-UBE2V1, PEF1, PELI1, PELI2, PELI3, PELO-AS1, PEMT, PEPD, PER1, PER2, PERP, PES1, PEX1, PEX10, PEX11A, PEX11B, PEX11G, PEX12, PEX13, PEX14, PEX16, PEX19, PEX2, PEX3, PEX39,
PEX5, PEX5L, PEX6, PEX7, PF4V1, PFAS, PFDN1, PFDN2, PFDN4, PFDN5, PFDN6, PFKFB2, PFKFB3, PFKFB3-AS1, PFKFB4, PFKL, PFKM, PFKP, PFN1, PFN2, PFN4, PGA3, PGAM1, PGAM5, PGAP1,
PGAP2, PGAP3, PGAP4, PGAP6, PGBD1, PGBD2, PGBD4, PGBD5, PGC, PGCKA1, PGD, PGF, PGGHG, PGGT1B, PGK1, PGLS, PGLS-DT, PGM1, PGM2, PGM2L1, PGM3, PGM5, PGM5P2, PGM5P4-AS1, PGP,
PGPEP1, PGRMC1, PGRMC2, PGS1, PHACTR1, PHACTR2, PHACTR4, PHAX, PHB1, PHB2, PHC1, PHC2, PHC3, PHETA1, PHF1, PHF10, PHF11, PHF12, PHF13, PHF14, PHF19, PHF2, PHF20L1, PHF21A, PHF21B,
PHF23, PHF3, PHF5A, PHF7, PHF8, PHGDH, PHIP, PHKB, PHKG1, PHKG2, PHLDA1, PHLDA2, PHLDA3, PHLDB1, PHLDB2, PHLDB3, PHLPP1, PHOSPHO1, PHOSPHO2, PHPT1, PHRF1, PHTF1, PHTF2, PHYH, PHYHD1,
PHYHIP, PHYHIPL, PHYKPL, PI16, PI4K2B, PI4KA, PI4KB, PIANP, PIAS1, PIAS2, PIAS3, PIAS4, PIBF1, PICALM, PICART1, PICK1, PICSAR, PIDD1, PIERCE1, PIERCE2, PIEZO1, PIF1, PIGB, PIGBOS1, PIGC,
PIGF, PIGG, PIGH, PIGK, PIGL, PIGM, PIGN, PIGO, PIGO-AS1, PIGP, PIGQ, PIGR, PIGS, PIGT, PIGU, PIGV, PIGW, PIGX, PIGZ, PIH1D1, PIH1D2, PIK3AP1, PIK3C2A, PIK3C2B, PIK3CA,
PIK3CA-DT, PIK3CB, PIK3CD, PIK3CD-AS1, PIK3CD-AS2, PIK3CG, PIK3IP1, PIK3R1, PIK3R2, PIK3R3, PIK3R4, PIK3R5, PIK3R5-DT, PIK3R6, PIKFYVE, PILRA, PIM1, PIM2, PIM3, PIMREG, PIN1, PIN1-DT, PIN4, PINK1, PINLYP,
PINX1, PIP4K2A, PIP4K2B, PIP4K2C, PIP4P1, PIP4P2, PIP5K1A, PIP5K1B, PIP5K1C, PIP5KL1, PIPOX, PIR, PIRAT1, PISD, PITHD1, PITPNA, PITPNA-AS1, PITPNB, PITPNC1, PITPNM1, PITPNM2, PITPNM3, PITRM1, PITX1, PITX1-AS1,
PITX3, PIWIL2, PIWIL4, PJA1, PJA2, PJVK, PKD1, PKD1L2, PKD1P6, PKD2, PKD2L2, PKHD1L1, PKIB, PKIG, PKM, PKMYT1, PKN1, PKN2, PKN2-AS1, PKN3, PKNOX1, PKP2, PKP4, PLA2G12A, PLA2G15,
PLA2G2D, PLA2G4A, PLA2G4C, PLA2G4D, PLA2G4F, PLA2G6, PLAA, PLAAT2, PLAAT3, PLAAT4, PLAAT5, PLAC1, PLAC8, PLAC9, PLAC9P1, PLAG1, PLAGL1, PLAGL2, PLAT, PLAU, PLAUR, PLB1, PLBD1, PLBD2, PLCB4,
PLCD1, PLCD3, PLCD4, PLCG1, PLCH1, PLCH2, PLCL2, PLCXD1, PLCXD2, PLD1, PLD2, PLD3, PLD4, PLD6, PLEC, PLEK, PLEK2, PLEKHA1, PLEKHA2, PLEKHA3, PLEKHA4, PLEKHA5, PLEKHA6, PLEKHA7, PLEKHA8,
PLEKHA8P1, PLEKHB1, PLEKHB2, PLEKHF1, PLEKHF2, PLEKHG1, PLEKHG2, PLEKHG3, PLEKHG4, PLEKHG4B, PLEKHG5, PLEKHG6, PLEKHH1, PLEKHH2, PLEKHH3, PLEKHJ1, PLEKHM1, PLEKHM1P1, PLEKHM3, PLEKHO1, PLEKHO2, PLGRKT, PLIN3, PLK1, PLK3,
PLLP, PLN, PLOD1, PLOD3, PLP2, PLPBP, PLPP1, PLPP3, PLPP5, PLPP6, PLPPR2, PLPPR5-AS1, PLRG1, PLS1, PLS1P1, PLSCR1, PLSCR2, PLSCR3, PLTP, PLVAP, PLXDC1, PLXNA1, PLXNA2, PLXNA4, PLXNB1,
PLXNB2, PLXNB3, PLXNC1, PLXNC1-AS1, PLXND1, PM20D1, PMAIP1, PMCH, PMEL, PMEPA1, PMFBP1, PML, PMS1, PMS2, PMS2CL, PMS2P1, PMS2P12, PMS2P3, PMS2P4, PMVK, PNCK, PNISR, PNKD, PNKP, PNMA6E,
PNMT, PNN, PNO1, PNOC, PNP, PNPLA1, PNPLA2, PNPLA3, PNPLA6, PNPLA7, PNPLA8, PNPO, PNPT1, PNRC1, PNRC1-DT, PNRC2, POC1A, POC5, PODN, PODNL1, POF1B, POFUT1, POFUT2, POFUT3, POFUT4,
POGK, POGLUT1, POGLUT2, POGLUT3, POGZ, POLA1, POLA2, POLB, POLD1, POLD2, POLD3, POLD4, POLDIP2, POLDIP3, POLE, POLE3, POLE4, POLG, POLG-DT, POLG2, POLH, POLI, POLK, POLL, POLM,
POLN, POLQ, POLR1A, POLR1B, POLR1C, POLR1F, POLR1G, POLR1H, POLR1HASP, POLR2B, POLR2C, POLR2D, POLR2E, POLR2F, POLR2F-AS1, POLR2G, POLR2H, POLR2I, POLR2J, POLR2J2, POLR2J2-UPK3BL1, POLR2J3-UPK3BL2, POLR2J4, POLR2K, POLR2L,
POLR2LP1, POLR2M, POLR3A, POLR3B, POLR3C, POLR3D, POLR3E, POLR3F, POLR3G, POLR3GL, POLR3H, POLR3K, POLRMT, POM121, POM121C, POM121L2, POMGNT1, POMGNT2, POMK, POMP, POMT2, POMZP3, PON1, PON2, PON3,
POP1, POP4, POP5, POP7, POPDC1, POPDC1-AS1, POPDC2, POPDC3, POR, PORCN, PORCN-DT, POT1, POU2AF1, POU2AF3, POU2F1, POU2F2, POU2F3, POU3F1, POU3F2, POU4F1, POU6F1, POU6F2, POU6F2-AS1, PPA1, PPA2,
PPAN, PPAN-P2RY11, PPARA, PPARD, PPARGC1A, PPAT, PPBPP1, PPCDC, PPCS, PPDPF, PPEF1, PPFIA1, PPFIA3, PPFIA4, PPFIBP1, PPFIBP2, PPHLN1, PPIA, PPIAP30, PPIAP51, PPIB, PPIC, PPID, PPIE, PPIF,
PPIG, PPIH, PPIL2, PPIL3, PPIL4, PPIL6, PPIP5K2, PPM1A, PPM1B, PPM1D, PPM1E, PPM1F, PPM1G, PPM1H, PPM1J, PPM1K, PPM1K-DT, PPM1L, PPM1M, PPM1N, PPME1, PPOX, PPP1CA, PPP1CB, PPP1CC,
PPP1R10, PPP1R11, PPP1R11P2, PPP1R12A, PPP1R12A-AS1, PPP1R12B, PPP1R12C, PPP1R13B, PPP1R13B-DT, PPP1R13L, PPP1R14A, PPP1R14B, PPP1R14B-AS1, PPP1R14C, PPP1R14D, PPP1R15A, PPP1R15B, PPP1R16A, PPP1R16B, PPP1R18, PPP1R1A, PPP1R1B, PPP1R1C, PPP1R2, PPP1R21,
PPP1R26, PPP1R26-AS1, PPP1R35, PPP1R37, PPP1R3B, PPP1R3B-AS1, PPP1R3D, PPP1R3E, PPP1R3F, PPP1R42, PPP1R7, PPP1R8, PPP1R9B, PPP2CA, PPP2CB, PPP2R1A, PPP2R1B, PPP2R2A, PPP2R2D, PPP2R3B, PPP2R3C, PPP2R5A, PPP2R5B, PPP2R5C, PPP2R5CP,
PPP2R5D, PPP2R5E, PPP3CA, PPP3CB, PPP3CB-AS1, PPP3CC, PPP3R1, PPP4C, PPP4R1, PPP4R2, PPP4R2P2, PPP4R2P3, PPP4R2P4, PPP4R3A, PPP4R3B, PPP4R3B-DT, PPP4R4, PPP5C, PPP6C, PPP6R1, PPP6R2, PPP6R3, PPRC1, PPT1, PPT2
